FKBP8
Homo sapiens, miEAA, miRTarBase mature

microRNAs (77):
- hsa-let-7a-5p
- hsa-miR-1207-5p
- hsa-miR-1275
- hsa-miR-1301-3p
- hsa-miR-1321
- hsa-miR-1343-5p
- hsa-miR-143-5p
- hsa-miR-149-3p
- hsa-miR-2110
- hsa-miR-2467-3p
- hsa-miR-3138
- hsa-miR-3150a-3p
- hsa-miR-3175
- hsa-miR-335-5p
- hsa-miR-34a-5p
- hsa-miR-34c-5p
- hsa-miR-3616-3p
- hsa-miR-3650
- hsa-miR-3678-3p
- hsa-miR-3944-5p
- hsa-miR-421
- hsa-miR-4259
- hsa-miR-4270
- hsa-miR-4436b-3p
- hsa-miR-4441
- hsa-miR-449a
- hsa-miR-449b-5p
- hsa-miR-450a-2-3p
- hsa-miR-4520-3p
- hsa-miR-4525
- hsa-miR-4632-5p
- hsa-miR-4640-5p
- hsa-miR-4651
- hsa-miR-4665-5p
- hsa-miR-4723-5p
- hsa-miR-4726-5p
- hsa-miR-4728-5p
- hsa-miR-4739
- hsa-miR-4756-5p
- hsa-miR-4763-3p
- hsa-miR-4779
- hsa-miR-5010-5p
- hsa-miR-5698
- hsa-miR-571
- hsa-miR-608
- hsa-miR-6090
- hsa-miR-6132
- hsa-miR-625-5p
- hsa-miR-637
- hsa-miR-661
- hsa-miR-6721-5p
- hsa-miR-6732-5p
- hsa-miR-6735-5p
- hsa-miR-6752-5p
- hsa-miR-6753-5p
- hsa-miR-6754-5p
- hsa-miR-6762-5p
- hsa-miR-6763-5p
- hsa-miR-6785-5p
- hsa-miR-6810-5p
- hsa-miR-6825-5p
- hsa-miR-6827-5p
- hsa-miR-6836-5p
- hsa-miR-6842-5p
- hsa-miR-6845-5p
- hsa-miR-6852-5p
- hsa-miR-6857-5p
- hsa-miR-6870-5p
- hsa-miR-6879-5p
- hsa-miR-6883-5p
- hsa-miR-7110-5p
- hsa-miR-7111-5p
- hsa-miR-7113-5p
- hsa-miR-765
- hsa-miR-7843-5p
- hsa-miR-92a-3p
- hsa-miR-939-5p
